hormone biosynthetic process
Homo sapiens, Harmonizome dataset GO Biological Process Annotations 2015

The chemical reactions and pathways resulting in the formation of any hormone, naturally occurring substances secreted by specialized cells that affects the metabolism or behavior of other cells possessing functional receptors for the hormone. (Gene Ontology, GO_0042446)

Link: http://amigo.geneontology.org/amigo/term/GO:0042446
Set type: biological process

Genes (45):
- STARD3 (StAR related lipid transfer domain containing 3)
- HFE (homeostatic iron regulator)
- SCARB1 (scavenger receptor class B member 1)
- DUOX2 (dual oxidase 2)
- SRD5A1 (steroid 5 alpha-reductase 1)
- HSD17B6 (hydroxysteroid 17-beta dehydrogenase 6)
- DIO2 (iodothyronine deiodinase 2)
- HSD17B8 (hydroxysteroid 17-beta dehydrogenase 8)
- HSD3B2 (hydroxy-delta-5-steroid dehydrogenase, 3 beta- and steroid delta-isomerase 2)
- HSD17B7 (hydroxysteroid 17-beta dehydrogenase 7)
- HSD17B1 (hydroxysteroid 17-beta dehydrogenase 1)
- CACNA1H (calcium voltage-gated channel subunit alpha1 H)
- ADM (adrenomedullin)
- TG (thyroglobulin)
- FDXR (ferredoxin reductase)
- AANAT (aralkylamine N-acetyltransferase)
- HSD17B3 (hydroxysteroid 17-beta dehydrogenase 3)
- DIO1 (iodothyronine deiodinase 1)
- SRD5A3 (steroid 5 alpha-reductase 3)
- LHB (luteinizing hormone subunit beta)
- CYP11A1 (cytochrome P450 family 11 subfamily A member 1)
- MED1 (mediator complex subunit 1)
- DUOX1 (dual oxidase 1)
- CHST9 (carbohydrate sulfotransferase 9)
- FDX2 (ferredoxin 2)
- FSHB (follicle stimulating hormone subunit beta)
- SRD5A2 (steroid 5 alpha-reductase 2)
- CHST8 (carbohydrate sulfotransferase 8)
- CYP11B1 (cytochrome P450 family 11 subfamily B member 1)
- AKR1C3 (aldo-keto reductase family 1 member C3)
- RDH8 (retinol dehydrogenase 8)
- STAR (steroidogenic acute regulatory protein)
- CYP17A1 (cytochrome P450 family 17 subfamily A member 1)
- TPO (thyroid peroxidase)
- FDX1 (ferredoxin 1)
- DIO3 (iodothyronine deiodinase 3)
- HSD17B12 (hydroxysteroid 17-beta dehydrogenase 12)
- ASMT (acetylserotonin O-methyltransferase)
- STARD5 (StAR related lipid transfer domain containing 5)
- HSD3B1 (hydroxy-delta-5-steroid dehydrogenase, 3 beta- and steroid delta-isomerase 1)
- AKR1B1 (aldo-keto reductase family 1 member B)
- WNT4 (Wnt family member 4)
- CYP19A1 (cytochrome P450 family 19 subfamily A member 1)
- CYP21A2 (cytochrome P450 family 21 subfamily A member 2)
- CYP11B2 (cytochrome P450 family 11 subfamily B member 2)
